GO term: positive regulation of interleukin-2-mediated signaling pathway
Species: Homo sapiens
Database: Gene Ontology annotations
Description: Any process that activates or increases the frequency, rate or extent of interleukin-2-mediated signaling pathway.
Identifier: GO:1902207
Synonyms: positive regulation of IL-2-mediated signaling pathway; positive regulation of interleukin-2-mediated signalling pathway; up regulation of IL-2-mediated signaling pathway; up regulation of interleukin-2-mediated signaling pathway; up regulation of interleukin-2-mediated signalling pathway; up-regulation of IL-2-mediated signaling pathway
Parent terms: is a positive regulation of cytokine-mediated signaling pathway; is a regulation of interleukin-2-mediated signaling pathway
Regulates: positively regulates interleukin-2-mediated signaling pathway
Aspect: biological process
Evidence codes: IMP mutant phenotype

Genes annotated directly (1):
- EZR (ezrin): acts upstream of positive effect, IMP (occurs in T cell) PMID:17911601
